# PD180390

Organism: Homo sapiens
Source: Probes & Drugs

Targets (6):
- CA1 (carbonic anhydrase 1): biochemical pActivity 6.06
- CA12 (carbonic anhydrase 12): biochemical pActivity 7.28
- CA14 (carbonic anhydrase 14): biochemical pActivity 7.4
- CA2 (carbonic anhydrase 2): biochemical pActivity 8.12
- CA7 (carbonic anhydrase 7): biochemical pActivity 8.19
- CA9 (carbonic anhydrase 9): biochemical pActivity 8.47
